Organism: Homo sapiens
Source: Harmonizome dataset HuGE Navigator Gene-Phenotype Associations
Set type: phenotype
Association: gene-phenotype associations by automated GWAS curation
Measurement: genetic association by text-mining

Genes (8):
- RPL11 (ribosomal protein L11)
- RPL35A (ribosomal protein L35a)
- RPL5 (ribosomal protein L5)
- RPS14 (ribosomal protein S14)
- RPS16 (ribosomal protein S16)
- RPS17 (ribosomal protein S17)
- RPS19 (ribosomal protein S19)
- RPS24 (ribosomal protein S24)

Gene list: Anemia, Diamond-Blackfan
